Organism: Sus scrofa
Source: Gene Ontology annotations
Aspect: molecular function
Evidence codes: IEA electronic annotation

Genes annotated directly (3):
- USP31: enables, IEA
- USP43: enables, IEA
- USP50: enables, IEA

Further genes annotated to more specific terms (105):
OTUB1, SENP8, OTUD6B, OTUD1, USP47, BAP1, SENP5, USP32, USP49, OTUD7A, MINDY1, LOC110258488, USP45, USP12, USP4, PSMD14, STAMBP, MINDY2, USP10, UCHL5, USP19, USP3, USP18, SENP3, SENP6,
LOC100515534, USP5, USP36, BRCC3, F1RTE2, MINDY4, HINT1, EIF3H, USP27X, USP54, USP28, JOSD1, USP46, USP33, USP37, ZUP1, USP40, USP22, A0A287BGM8, I3LMY9, CYLD, SENP7, OTUB2, A0A8W4FD34, UFSP1,
USP2, USP35, USP9X, USP30, USP53, COPS5, STAMBPL1, MINDY4B, SENP2, USP34, A0A287BBW6, USP13, OTUD3, OTULIN, SENP1, I3LHI4, DESI2, USP7, YOD1, UCHL1, OTUD7B, USP51, MPND, USP1, MINDY3,
ATXN3, ZRANB1, UCHL3, USP25, USP8, USP14, USP21, LOC100626328, JOSD2, ALG13, USP48, OTUD5, USP38, USP15, USP24, MYSM1, EIF3F, USP16, TNFAIP3, VCPIP1, A0A286ZRB2, OTUD6A, UFSP2, USP20, USP39,
USP44, USPL1, DESI1, OTUD4, USP11

GO term: ubiquitin-like protein peptidase activity
An isopeptidase activity that cleaves ubiquitin or ubiquitin-like proteins (ULP; e.g. ATG8, ISG15, NEDD8, SUMO) from target proteins.
Identifier: GO:0019783
Synonyms: small conjugating protein-specific isopeptidase activity; small conjugating protein-specific protease activity; ubiquitin-like hydrolase activity; ubiquitin-like protein-specific isopeptidase activity; ubiquitin-like protein-specific protease activity; ubiquitinyl-like hydrolase activity
Parent terms: is a peptidase activity
Child terms with annotated genes: deSUMOylase activity (7); deNEDDylase activity (4); ISG15-specific peptidase activity (1); ubiquitin-like protein-specific endopeptidase activity (3); deUFMylase activity (2); deubiquitinase activity (96)
